GO term: transcription initiation at RNA polymerase I promoter
Species: Saccharomyces cerevisiae S288C
Database: Gene Ontology annotations
Description: A transcription initiation process that takes place at a RNA polymerase I gene promoter. Ribosomal RNAs (rRNA) genes are transcribed by RNA polymerase I.
Identifier: GO:0006361
Synonyms: transcription initiation from Pol I promoter; transcription initiation from RNA polymerase I promoter
Parent terms: is a DNA-templated transcription initiation; part of transcription by RNA polymerase I
Child terms with annotated genes: RNA polymerase I preinitiation complex assembly (4)
Aspect: biological process
Evidence codes: IBA biological aspect of ancestor; IDA direct assay; IEA electronic annotation; IMP mutant phenotype

Genes annotated directly (20):
- RPA12 (DNA-directed RNA polymerase I core subunit RPA12): involved in, IDA PMID:18160037
- RPA135 (DNA-directed RNA polymerase I core subunit RPA135): involved in, IDA PMID:18160037; IEA
- RPA14 (DNA-directed RNA polymerase I subunit RPA14): involved in, IDA PMID:18160037
- RPA190 (DNA-directed RNA polymerase I core subunit RPA190): involved in, IDA PMID:18160037; IEA
- RPA34 (DNA-directed RNA polymerase I subunit RPA34): involved in, IDA PMID:18160037
- RPA43 (DNA-directed RNA polymerase I subunit RPA43): involved in, IDA PMID:18160037; IEA
- RPA49 (DNA-directed RNA polymerase I subunit RPA49): involved in, IDA PMID:18160037
- RPB10 (DNA-directed RNA polymerase core subunit RPB10): involved in, IDA PMID:18160037; IEA
- RPB5 (DNA-directed RNA polymerase core subunit RPB5): involved in, IDA PMID:18160037; IEA
- RPB8 (DNA-directed RNA polymerase core subunit RPB8): involved in, IDA PMID:18160037
- RPC10 (DNA-directed RNA polymerase core subunit RPC10): involved in, IDA PMID:18160037
- RPC19 (DNA-directed RNA polymerase core subunit RPC19): involved in, IDA PMID:18160037
- RPC40 (DNA-directed RNA polymerase core subunit RPC40): involved in, IDA PMID:18160037; IEA
- RPO26 (DNA-directed RNA polymerase core subunit RPO26): involved in, IDA PMID:18160037; IEA
- RRN11 (Rrn11p): involved in, IEA; IBA
- RRN3 (rDNA-binding RNA polymerase I transcriptional factor): involved in, IMP PMID:8670901; IEA; IBA
- RRN5 (Rrn5p): involved in, IBA
- RRN6 (Rrn6p): involved in, IEA
- TRI1 (Tri1p): involved in, IBA
- UAF30 (Uaf30p): involved in, IBA

Complexes and other annotated entities (1):
- DNA-directed RNA Polymerase I complex: involved in, IDA PMID:18160037

Further genes annotated to more specific terms (2):
- RRN7 (Rrn7p)
- SPT15 (TATA-binding protein)
